Organism: Canis lupus familiaris
Source: Gene Ontology annotations
Aspect: biological process
Evidence codes: IEA electronic annotation

Genes annotated directly (1):
- C3 (complement C3): involved in, IEA

GO term: positive regulation of activation of membrane attack complex
Any process that activates, maintains or increases the frequency, rate or extent of the activation of the membrane attack complex components of the complement cascade.
Identifier: GO:0001970
Synonyms: positive regulation of activation of MAC; positive regulation of MAC assembly; positive regulation of MAC formation; positive regulation of membrane attack complex assembly; positive regulation of membrane attack complex formation; up regulation of activation of membrane attack complex
Parent terms: is a regulation of activation of membrane attack complex; is a positive regulation of complement activation
Regulates: positively regulates activation of membrane attack complex
